Relaxation of Muscle (GO:0090075)
Homo sapiens, Enrichr library GO Biological Process 2026

Set type: genes annotated to a Gene Ontology biological process
Resource: http://www.geneontology.org/

Genes (16):
- ATP1B1 (ATPase Na+/K+ transporting subunit beta 1)
- ATP2A2 (ATPase sarcoplasmic/endoplasmic reticulum Ca2+ transporting 2)
- GSTM2 (glutathione S-transferase mu 2)
- PIK3CA (phosphatidylinositol-4,5-bisphosphate 3-kinase catalytic subunit alpha)
- P2RX4 (purinergic receptor P2X 4)
- RGS2 (regulator of G protein signaling 2)
- KCNJ2 (potassium inwardly rectifying channel subfamily J member 2)
- KBTBD13 (kelch repeat and BTB domain containing 13)
- GSN (gelsolin)
- PLN (phospholamban)
- ATP1A2 (ATPase Na+/K+ transporting subunit alpha 2)
- CAMK2D (calcium/calmodulin dependent protein kinase II delta)
- SLC8A1 (solute carrier family 8 member A1)
- ATP1A1 (ATPase Na+/K+ transporting subunit alpha 1)
- PVALB (parvalbumin)
- ATP2A1 (ATPase sarcoplasmic/endoplasmic reticulum Ca2+ transporting 1)
